phosphatidate phosphatase activity
Xenopus laevis, Gene Ontology annotations

Catalysis of the reaction: a 1,2-diacylglycerol 3-phosphate + H2O = a 1,2-diacyl-sn-glycerol + phosphate.

Identifier: GO:0008195
Synonyms: phosphatidate phosphohydrolase activity
Parent terms: is a lipid phosphatase activity
Aspect: molecular function
Evidence codes: IEA electronic annotation

Genes annotated directly: enables, IEA (9):
lpin1.S plpp3.L lpin2.S plpp3.S lpin2.L plpp2.L plpp1.L plpp4.L plpp5.L
